# pancreatic solid pseudopapillary carcinoma

Organism: Rattus norvegicus
Source: Rat Genome Database disease ontology annotations
Evidence codes: ISO sequence orthology

A pancreatic carcinoma that is characterized by its papillary architecture.

Genes annotated directly (1):
- Ccnd1 (cyclin D1): severity, ISO PMID:19248223

Identifier: DOID:6827
Parent terms: is a pancreatic carcinoma
